microRNA set: phospholipid dephosphorylation (GO:0046839)
Species: Homo sapiens
Database: miEAA, GO Annotations indirect mature

microRNAs (165):
hsa-miR-4287, hsa-miR-1225-3p, hsa-miR-199a-5p, hsa-miR-1-3p, hsa-miR-550b-2-5p, hsa-miR-562, hsa-miR-3120-5p, hsa-miR-5683, hsa-miR-192-5p, hsa-miR-6516-5p, hsa-miR-6809-3p, hsa-miR-4722-3p, hsa-miR-5011-5p, hsa-miR-4778-5p, hsa-miR-6833-3p, hsa-miR-4514, hsa-miR-4502, hsa-miR-130b-5p, hsa-miR-32-5p, hsa-miR-1277-5p, hsa-miR-508-5p, hsa-miR-15a-5p, hsa-miR-6789-3p, hsa-miR-15b-5p, hsa-miR-7-5p,
hsa-miR-650, hsa-miR-4436a, hsa-miR-199b-5p, hsa-miR-6890-3p, hsa-miR-26b-5p, hsa-miR-3127-3p, hsa-miR-34a-5p, hsa-miR-526b-5p, hsa-miR-4700-3p, hsa-miR-572, hsa-miR-6871-3p, hsa-miR-1976, hsa-miR-26b-3p, hsa-miR-365b-5p, hsa-miR-4531, hsa-miR-1233-3p, hsa-miR-1306-5p, hsa-miR-4262, hsa-miR-6814-5p, hsa-miR-4269, hsa-miR-4722-5p, hsa-miR-340-3p, hsa-miR-6715b-5p, hsa-miR-3612, hsa-miR-150-5p,
hsa-miR-138-2-3p, hsa-miR-455-3p, hsa-miR-3117-5p, hsa-miR-6499-3p, hsa-miR-4487, hsa-miR-6838-5p, hsa-miR-600, hsa-miR-3925-3p, hsa-miR-181a-5p, hsa-miR-424-5p, hsa-miR-4306, hsa-miR-29b-3p, hsa-miR-29c-3p, hsa-miR-1197, hsa-miR-4279, hsa-miR-6888-3p, hsa-miR-7110-3p, hsa-miR-4284, hsa-miR-3163, hsa-miR-3940-3p, hsa-miR-6827-3p, hsa-miR-940, hsa-miR-1295b-3p, hsa-miR-942-5p, hsa-miR-8052,
hsa-miR-6778-3p, hsa-miR-620, hsa-miR-31-5p, hsa-miR-181b-5p, hsa-miR-3162-3p, hsa-miR-5186, hsa-miR-625-3p, hsa-miR-410-3p, hsa-miR-1827, hsa-miR-5000-3p, hsa-miR-98-5p, hsa-miR-5006-3p, hsa-miR-3199, hsa-miR-2278, hsa-miR-4768-5p, hsa-miR-6741-3p, hsa-miR-6893-5p, hsa-miR-4644, hsa-miR-6807-5p, hsa-miR-5192, hsa-miR-9-5p, hsa-miR-4743-3p, hsa-miR-4469, hsa-miR-335-5p, hsa-miR-6756-3p,
hsa-miR-7113-3p, hsa-miR-92b-3p, hsa-miR-148b-3p, hsa-miR-4685-3p, hsa-miR-6887-3p, hsa-miR-185-5p, hsa-miR-181d-3p, hsa-miR-5697, hsa-miR-5682, hsa-miR-3662, hsa-miR-184, hsa-miR-1270, hsa-miR-1825, hsa-miR-128-3p, hsa-miR-124-3p, hsa-miR-6894-5p, hsa-miR-1470, hsa-miR-4252, hsa-miR-4742-5p, hsa-miR-2276-3p, hsa-miR-660-3p, hsa-miR-99a-5p, hsa-miR-195-5p, hsa-miR-198, hsa-miR-6747-3p,
hsa-miR-365a-5p, hsa-miR-558, hsa-miR-4667-3p, hsa-miR-6817-3p, hsa-miR-1307-3p, hsa-miR-6873-3p, hsa-miR-3160-3p, hsa-miR-6883-3p, hsa-miR-4793-3p, hsa-miR-148a-3p, hsa-miR-4638-5p, hsa-miR-186-5p, hsa-miR-122-3p, hsa-miR-4692, hsa-miR-451b, hsa-miR-181d-5p, hsa-miR-4511, hsa-miR-190a-3p, hsa-miR-181c-5p, hsa-miR-1910-3p, hsa-miR-21-5p, hsa-miR-4753-3p, hsa-miR-5584-3p, hsa-miR-4446-5p, hsa-miR-6808-5p,
hsa-miR-92a-3p, hsa-miR-5088-3p, hsa-miR-2116-5p, hsa-miR-29a-3p, hsa-miR-1247-3p, hsa-miR-1304-3p, hsa-miR-497-5p, hsa-miR-152-3p, hsa-miR-215-5p, hsa-miR-4755-5p, hsa-miR-6727-3p, hsa-miR-16-5p, hsa-miR-6511a-5p, hsa-miR-6845-3p, hsa-miR-6867-3p
